Chromosome 18
Gallus gallus, miEAA, miRBase Chromosomes precursor

microRNAs (17):
gga-mir-338, gga-mir-7443, gga-mir-12232, gga-mir-1765, gga-mir-12231, gga-mir-6551, gga-mir-1652, gga-mir-6599, gga-mir-193a, gga-mir-365-2, gga-mir-1580, gga-mir-6516, gga-mir-1637, gga-mir-3064, gga-mir-1561, gga-mir-1672, gga-mir-1748
